Organism: Macaca mulatta
Source: Gene Ontology annotations
Aspect: cellular component
Evidence codes: IBA biological aspect of ancestor; IEA electronic annotation

Genes annotated directly (5):
- DIAPH3 (diaphanous related formin 3): part of, IEA
- MVB12B (multivesicular body subunit 12B): part of, IBA; IEA
- PDCD7 (programmed cell death 7): part of, IBA; IEA
- UEVLD (UEV and lactate/malate dehyrogenase domains): part of, IBA
- VPS37B (VPS37B subunit of ESCRT-I): part of, IBA; IEA

Genes annotated directly: part of, IEA; IBA (7):
- VPS37C (VPS37C subunit of ESCRT-I)
- UBAP1 (ubiquitin associated protein 1)
- VPS37A (VPS37A subunit of ESCRT-I)
- VPS37D (VPS37D subunit of ESCRT-I)
- TSG101 (tumor susceptibility 101)
- MVB12A (multivesicular body subunit 12A)
- VPS28 (VPS28 subunit of ESCRT-I)

GO term: ESCRT I complex
An endosomal sorting complex required for transport. It consists of the class E vacuolar protein sorting (Vps) proteins and interacts with ubiquitinated cargoes.
Identifier: GO:0000813
Parent terms: is a ESCRT complex; is a membrane protein complex; part of endosome membrane
